Dmrt1 (doublesex and mab-3 related transcription factor 1) (part 1 of 2)
Mus musculus, UniBind robust binding sites

Method: ChIP-seq peaks with a well-placed motif match, within 1000 bases of a transcription start site; from most of the collection's experiments

Genes with a site, most supported first (2988):
Atp6v1h, ENSMUSG00000086195, Vxn, Mybl1, Cops5, Cspp1, Sulf1, Gm29570, Gm7593, Gm26273, Terf1, Rdh10, Tmem70, ENSMUSG00000100959, ENSMUSG00000100720, Gsta3, Gm16327, ENSMUSG00000094926, Gm37580, Gm9443, Gm18443, Phf3, Gm28644, Bend6, Gm37354,
ENSMUSG00000102202, Kansl3, Cox5b, Vwa3b, Mgat4a, ENSMUSG00000089141, Eif5b, Txndc9, Gm16151, Chst10, Cnot11, Rnf149, Rfx8, 1700066B17Rik, Map4k4, Il18rap, Slc9a2, Tpp2, Tex30, Dnah7b, ENSMUSG00000101702, Gm8420, Gm31812, Nab1, Coq10b,
ENSMUSG00000103030, ENSMUSG00000061863, Rftn2, ENSMUSG00000097649, Aox3, Clk1, Cflar, Gm37737, Nop58, Gm29640, Nrp2, Fastkd2, Mdh1b, Cryge, Acadl, Gm16076, ENSMUSG00000093956, Tmem169, Pecr, Smarcal1, Slc11a1, Ctdsp1, Cdk5r2, Gm15841, Zfand2b,
Ankzf1, Atg9a, Speg, Gm29125, Dock10, Col4a4, Col4a3, Itm2c, Spata3, Htr2b, Gm37967, Gm29538, ENSMUSG00000098368, ENSMUSG00000083064, Or9s14, Ing5, Ppip5k2, Gm37140, B230216N24Rik, Clasp1, Gm23497, Gm29456, Epb41l5, ENSMUSG00000090277, Gm38301,
ENSMUSG00000100257, Yod1, Fcamr, Gm10188, F730311O21Rik, Pik3c2b, Gm19461, Sox13, Snrpe, Atp2b4, Mgat4f, Klhl12, Gm37935, Arl8a, Lmod1, Csrp1, Gm37124, ENSMUSG00000102277, ENSMUSG00000085361, Glrx2, Gm18505, Gm29020, ENSMUSG00000103238, 2810414N06Rik, Tsen15,
1700040K01Rik, Gm38009, Gm25588, C230024C17Rik, Rgs16, Rnasel, Rgsl1, A830008E24Rik, Gm29441, Stx6, Xpr1, Lhx4, Axdnd1, Prdx6, Mir199a-2, Dnm3os, Dnm3, Prrx1, Kifap3, Slc19a2, Gm37411, ENSMUSG00000087886, Gm38210, ENSMUSG00000103242, Gm36972,
Rxrg, Nos1ap, Atf6, ENSMUSG00000053925, Fcgr2b, B4galt3, Usp21, ENSMUSG00000103983, Nhlh1, Gm37950, Atp1a2, Slamf8, Or6n1, Drc8, Smyd3, Gm36933, Gm37267, Cnih4, Wdr26, Lbr, Vmn1r1, ENSMUSG00000102234, Disp1, Dusp10, 1700056E22Rik,
Mir1981, ENSMUSG00000088562, Iars2, Gm37785, 9630028B13Rik, Rrp15, Spata17, Gpatch2, Traf5, Gm26879, Kcnh1, Hsd11b1, Gm37334, Cnksr3, 4930598N05Rik, Gm31904, Gm48724, Utrn, ENSMUSG00000019865, B230364G03Rik, Gm47769, Gm47770, Reps1, Nhsl1, Gm48483,
Tnfaip3, ENSMUSG00000110770, Gm48545, Il20ra, Map7, Myb, Gm26528, Slc2a12, Taar4, Gm40614, Arg1, ENSMUSG00000112758, Akap7, Gm40617, Epb41l2, ENSMUSG00000090126, Rnf146, Gm30698, Hint3, ENSMUSG00000088600, Tpd52l1, Zup1, Lama4, Gtf3c6, ENSMUSG00000065870,
Snord3a, Cdk19, Mettl24, Cdc40, Fig4, BC048559, Sobp, 9030612E09Rik, Gm47856, Gm47392, Gm48787, Ros1, Gopc, Gm47621, Mcm9, Gm47737, Msl3l2, Tbc1d32, Mcu, ENSMUSG00000091184, Ddit4, Psap, Gm48146, Gm48353, Slc25a16,
ENSMUSG00000088674, Rufy2, Hnrnph3, Pbld2, Atoh7, Gm38063, Arid5b, Gm47078, Gm33130, Gm24172, Ank3, Ccdc6, Bicc1, A330049N07Rik, Rsph14, Specc1l, Ddt, ENSMUSG00000082234, Col18a1, Itgb2, Pttg1ip, Krtap12-24, Gm22394, Dnmt3l, Gm47976,
Agpat3, ENSMUSG00000112641, Prtn3, Sbno2, Gamt, Tcf3, Tmprss9, Gng7, Diras1, Eef2, ENSMUSG00000085779, Smim24, Nfic, Gna15, Zfp873, ENSMUSG00000112110, Uqcc6, Glt8d2, Txnrd1, Gm38560, Rtcb, Gm16271, 1700113H08Rik, Gm16235, Ano4,
Gas2l3, Gm47591, Ikbip, Tmpo, ENSMUSG00000110794, Nedd1, Cdk17, Ntn4, Ntrn4it1, Nr2c1, Gm16155, Tmcc3, Gm48718, Ube2n, Gm47671, Dusp6, Gm34983, ENSMUSG00000093762, Zdhhc17, Krr1, Kcnc2, Rab21, ENSMUSG00000112301, Lgr5, Gm46203,
Gm48903, Gm32141, Kifc5c-ps, Nup107, ENSMUSG00000112711, Gm49751, Gm47480, ENSMUSG00000111972, Tmbim4, Gm48115, Gm37505, ENSMUSG00000111926, Gm35696, ENSMUSG00000092841, Xpot, D930020B18Rik, Gm48804, Gm9081, ENSMUSG00000112417, Slc16a7, Atp23, Tsfm, Dctn2, Nab2, ENSMUSG00000040195,
Zbtb39, Gm15905, ENSMUSG00000112909, Baz2a, Rbms2, Gm52965, Spryd4, Ankrd52, ENSMUSG00000088393, Gm29585, Cdk2, Pmel, Itga7, ENSMUSG00000097691, ENSMUSG00000094702, Vmn2r87, Gm11944, Pik3ip1, Gm11947, Slc35e4, Sec14l4, Castor1, Osm, Zmat5, Uqcr10,
Znrf3, Gm11963, Ccdc117, Zmiz2, Ccm2, Tns3, Gm11992, Sun3, Fbxo48, Etaa1, ENSMUSG00000086468, Gm12020, ENSMUSG00000103828, Meis1, Actr2, Gm12037, Peli1, Gm12041, Otx1, Gm20456, ENSMUSG00000077621, Pus10, Papolg, Gm12091, Gm12108,
Nprl3, Pank3, ENSMUSG00000081847, Ccnjl, Pwwp2a, ENSMUSG00000082750, Rnf145, Clint1, Lsm11, Timd2, ENSMUSG00000092894, Clk4, Msantd5l, Hnrnpab, Rmnd5b, Sar1b, Hspa4, Gm11188, Mir6920, Carinh, Fnip1, Sparc, Or2w3b, Gm12258, 2810021J22Rik,
Btnl10, Trim17, H2ac25, H2bc26, ENSMUSG00000106175, Or2w25, ENSMUSG00000088950, Cops3, Pemt, 4930412M03Rik, Myo15a, Llgl1, Natd1, Map2k3, Map2k3os, Sack1g, Prpsap2, Ncor1, Gm12278, Lrrc75a, Mmgt2, Zfp287, Myocd, Myh1, ENSMUSG00000085479,
Myh13, Gas7, Cntrob, Trappc1, Kcnab3, Shbg, Gm24029, Tnfsf13, Ybx2, Pelp1, Psmb6, Slc25a11, Rnf167, Gm12325, Gm57849, Ube2g1, Ankfy1, Pafah1b1, Mnt, ENSMUSG00000077493, Gm22771, Timm22, ENSMUSG00000082550, Flot2, Supt6,
Sdf2, Pigs, Slc13a2os, Lyrm9, ENSMUSG00000085941, Nf1, Atad5, Unc45bos, ENSMUSG00000083161, Slfnlnc, Brip1, Brip1os, Med13, Cltc, Smg8, Trim37, Gm11491, ENSMUSG00000096205, ENSMUSG00000081304, Mir378b, Akap1, Gm11496, Dgkeos, Tob1, Wfikkn2,
Rsad1, Eme1, Zfp652, Zfp652os, Gngt2, Ube2z, Hoxb4, Mir10a, Hoxb3os, Gpr179, ENSMUSG00000085586, ENSMUSG00000093004, Pip4k2b, Spmap1, ENSMUSG00000098813, Fbxo47, Arl5c, Krtap31-1, Krtap31-3, Krtap31-2, Gm11561, ENSMUSG00000085604, Kat2a, Coasy, ENSMUSG00000065820,
Rdm1, ENSMUSG00000065767, ENSMUSG00000085594, Mpp3, Nags, Lsm12, Marchf10, Bptf, ENSMUSG00000081360, Gm11714, Gm11722, Gm11649, Helz, ENSMUSG00000059706, Cep112, Axin2, Gm11697, Map2k6, ENSMUSG00000087259, Rpl38, Gpr142, Nherf1, Trim80, Nt5c, ENSMUSG00000081376,
Jpt1, Sumo2, Itgb4, Rhbdf2, Mxra7, ENSMUSG00000093083, ENSMUSG00000083705, ENSMUSG00000054418, Tnrc6c, Pgs1, Cep295nl, Gm11747, ENSMUSG00000085548, Gaa, Sgsh, Slc26a11, Rptoros, Cep131, Bahcc1, ENSMUSG00000085501, P4hb, Aspscr1, Cd7, Tex19.2, Asxl2,
1110002L01Rik, ENSMUSG00000112271, Cenpo, Ptrhd1, Ncoa1, Gm31938, Gm17541, ENSMUSG00000073233, Gm32828, Gm48075, Rhob, Pum2, Gm47391, Ttc32, ENSMUSG00000103287, Lratd1, Atp6v1c2, Mir3066, Odc1, Gm22748, ENSMUSG00000113093, Gm49769, Gm9318, Kidins220, ENSMUSG00000113774,
Gm32443, Gm16267, Prps1l1, ENSMUSG00000113792, Gm48369, Bzw2, Ankmy2, Agmo, Dock4, Zfp277, Immp2l, Gm15901, Gm48508, Hectd1, Heatr5a, ENSMUSG00000064663, Gm6218, Gm40884, Gm49376, Psma6, Nfkbia, Sfta3, Gm38103, Gm22973, ENSMUSG00000113531,
Pole2, Gm47545, Sos2, Abhd12b, ENSMUSG00000114005, Psma3, Mnat1, Gm48656, Gm48823, ENSMUSG00000114046, Snapc1, ENSMUSG00000113031, Mir5101, ENSMUSG00000112096, Zbtb1, Zbtb25, Max, Pals1, Pigh, 1700052I22Rik, S2bpcox16, Synj2bp, Gm17191, ENSMUSG00000091947, Sipa1l1,
Gm48242, Dpf3, Gm47748, Acot4, ENSMUSG00000113475, Ptgr2, Zfp410, Gm47484, Entpd5, ENSMUSG00000088403, Vipas39, Ism2, Sel1l, 4930559C10Rik, Gpr65, ENSMUSG00000113196, Foxn3, Efcab11, Tdp1, Calm1, Gm53034, Btbd7, Ddx24, Serpina5, ENSMUSG00000091573,
Atg2b, Gskip, Vrk1, Gm2800, Ccnk, Setd3, Gm16596, Evl, Gm34220, ENSMUSG00000113193, Gm35558, 6030440G07Rik, Gm40578, Eif5, Gm38123, E330035G20Rik, Brf1, 9230104M06Rik, Pacs2, Gm18955, Itgb8, Akr1c14, ENSMUSG00000080562, ENSMUSG00000113543, Gm47826,
Zmynd11, Gm30239, B3galnt2, Gm47884, ENSMUSG00000077802, Gm26645, ENSMUSG00000097806, Gm48503, Trgv5, Gpx5, AK157302, H2ac15, H2bc15, ENSMUSG00000105580, H3c11, H2bc22, H2ac22, ENSMUSG00000106281, ENSMUSG00000105839, Zfp184, Gm11280, Vmn1r-ps94, Vmn1r-ps108, H2ac10, H3c8,
ENSMUSG00000105109, H3c7, H2bc9, H2bc8, H2ac8, ENSMUSG00000104771, H2bc7, H2ac7, ENSMUSG00000105924, H4c4, H1f6, Hfe, H3c3, H2ac5-ps, ENSMUSG00000106595, H2bc3, H3c2, H1f1, H3c1, Scgn, Acot13, Tdp2, D130043K22Rik, Mrs2, Gm47883,
ENSMUSG00000113216, 2610307P16Rik, Sox4, Gm11367, ENSMUSG00000087220, ENSMUSG00000087276, Gm11388, Gm47076, Prpf4b, ENSMUSG00000113170, ENSMUSG00000114851, ENSMUSG00000100760, Gm47734, Gm46411, Txndc5, ENSMUSG00000114638, Bloc1s5, Gm47400, Gm6200, Tfap2a, Mcur1, ENSMUSG00000088203, Mylip, ENSMUSG00000089211, 5033430I15Rik,
Atxn1, ENSMUSG00000087913, ENSMUSG00000089131, Rnf144b, A330033J07Rik, Omd, Cenpp, Nol8, Nutm2, Nxnl2, Cks2, ENSMUSG00000113329, E130119H09Rik, Faf2, 5330429C05Rik, Mxd3, Tmed9, Ddx46, Txndc15, Pcbd2, Neudnr, Gm24716, Gm10782, Il9, Smad5,
ENSMUSG00000098614, Gm48176, Hnrnpk, Rmi1, ENSMUSG00000114200, ENSMUSG00000021557, ENSMUSG00000114526, Gm47269, Spata31d1d, 4930528D03Rik, Tut7, ENSMUSG00000114354, ENSMUSG00000095825, Gm47513, Cdc14b, 1810034E14Rik, Cdk20, ENSMUSG00000113696, Gm4935, Gm17938, Gm48732, Zfp273, Gm48593, Tent4a, ENSMUSG00000114171,
ENSMUSG00000113299, Gm48819, Ice1, ENSMUSG00000113796, Mrpl36, Eprn, Lpcat1, Rhobtb3, Gm18990, ENSMUSG00000114401, Nr2f1, ENSMUSG00000089827, Tmem161b, A230107N01Rik, Gm37641, Rps23, Cmya5, Jmy, Ap3b1, Gm9776, Gm48287, S100z, Gm48730, Gm24032, Ankdd1b,
Gcnt4, Fam169a, ENSMUSG00000097932, Gm5086, Btf3, Gm9828, Ptcd2, Mrps27, Mccc2, ENSMUSG00000052293, ENSMUSG00000078941, Cdk7, Mast4, Gm6211, ENSMUSG00000114326, Rnf180, ENSMUSG00000042590, 3830408C21Rik, Mir582, Pde4d, Gm48534, Gm15286, Gm15324, Gm15326, ENSMUSG00000114536,
Il6st, Mtrex, Dhx29, Ccno, Esm1, Isl1, ENSMUSG00000105411, Nnt, ENSMUSG00000116207, ENSMUSG00000025450, 1700074H08Rik, Hmgcs1, Nim1k, ENSMUSG00000114369, Tcstv2a, Gm49355, Atxn7, Il3ra, Gm47759, ENSMUSG00000114789, Gm48781, Gm48157, ENSMUSG00000114937, Usp54, ENSMUSG00000099966,
Sec24c, Chchd1, ENSMUSG00000097577, ENSMUSG00000098542, ENSMUSG00000114207, 4930572O13Rik, Gm7565, Arf4, ENSMUSG00000090861, Gm48003, ENSMUSG00000114815, Selenok, Actr8, Il17rb, Chdh, Dcp1a, Tkt, Glt8d1, Spcs1, Sh3bp5, Gm49309, Ankrd28, ENSMUSG00000046005, Ercc6, Arhgap22,
Mapk8, Gm17110, Gm49024, Gm47971, Gm16506, Psmc6, ENSMUSG00000115275, Gm15601, Gm49125, ENSMUSG00000086124, Gm48910, Atg14, Ktn1, Gm18962, Gm49156, Ap5m1, Exoc5, Gm48940, Gm36146, Or11j4, Zfp219, Gm49258, Hnrnpc, Rpgrip1, Chd8,
Gm23758, Tox4, Rab2b, Or10g3b, Trdd2, Trdj1, Traj28, Traj27, Traj24, Traj23, Traj4, Traj3, Traj2, Gm43304, Lrp10, ENSMUSG00000115767, Prmt5, Rnf212b, Gm49020, Rec8, Cma1, Il17d, Eef1akmt1, 1700039M10Rik, Xpo4,
Lats2, Gm49361, Ska3, Mrpl57, Fgf9, Cab39l, Setdb2, Gm47810, Sgcg, ENSMUSG00000114642, Gm37820, Mir6541, Defb30, Pinx1, ENSMUSG00000114686, Fbxo16, Zfp395, Gm48449, Pbk, Ccdc25, Gnrh1, ENSMUSG00000102999, 9930012K11Rik, Polr3d, Mir320,
Reep4, Rcbtb2, Esd, Rubcnl, ENSMUSG00000104689, Zc3h13, Gm23622, Cog3, Gm49002, Akap11, Kbtbd7, Wbp4, Elf1, Rps3a2, Pcdh9, ENSMUSG00000083933, ENSMUSG00000089041, Tbc1d4, Uchl3, Gm34643, Ednrb, 4930432J09Rik, Obi1, Rbm26, Mir6390,
Spry2, Gm19223, Mir17, Mir17hg, Gm16835, ENSMUSG00000115639, ENSMUSG00000097903, Ipo5, Gm5089, Pcca, Tmtc4, ENSMUSG00000088749, Nadk2, Skp2, Amacr, Mtmr12, ENSMUSG00000115594, Cdh10, ENSMUSG00000084873, Retreg1, Gm6576, Gm49233, Gm49296, Gm49215, Cct5,
Atpsckmt, ENSMUSG00000107924, Rida, Pop1, Gm22979, Gm23754, Gm34150, ENSMUSG00000105494, Ywhaz, Gm34529, Zfp706, ENSMUSG00000084316, Gm49313, ENSMUSG00000115009, Dcstamp, Gm16291, Nudcd1, Ebag9, Eif3h, Utp23, Zhx2, Anxa13, Fam91a1, Gm24041, ENSMUSG00000116289,
Ptk2, Gm49066, Rhpn1, Ccdc166, Plec, Oplah, Zfp251, Zfp7, 1110038F14Rik, ENSMUSG00000095245, Apol7a, ENSMUSG00000086467, Gm22107, Foxred2, Cimip4, Gm49481, Gm36738, Triobp, Gm49471, Cby1, Fam227a, Josd1, ENSMUSG00000064409, Dnal4, ENSMUSG00000080527,
Mei1, Cenpm, Septin3, Gm17206, Cyb5r3, Gm49463, Bik, Ttll12, ENSMUSG00000116409, Gm49539, Gm49472, Plxnb2, Ppp6r2, Shank3, ENSMUSG00000086602, Kif21a, Abcd2, ENSMUSG00000087965, Gm49420, ENSMUSG00000116237, D030018L15Rik, 4833422M21Rik, Rpap3, Asb8, Lalba,
ENSMUSG00000065336, Mir1291, Gm49437, ENSMUSG00000116506, Tuba1b, ENSMUSG00000116223, Gm49449, ENSMUSG00000095635, Tmbim6, Gm49483, Nckap5l, Bcdin3d, Aqp6, Asic1, Lima1, Gm18890, ENSMUSG00000037438, Gm49495, Gm20564, Fam186a, Dip2b, Pou6f1, Smagp, Gm49501, Krt75,
Krt6a, ENSMUSG00000105236, Krt76, Spryd3, Soat2, Pfdn5, Prr13, Gm25141, Mir688, ENSMUSG00000099099, Gm10830, ENSMUSG00000101356, Cbx5, Hnrnpa1, Copz1, Gm52946, ENSMUSG00000084304, Pam16, Dnaja3, Hmox2, Nudt16l1, ENSMUSG00000084573, Tmem114, ENSMUSG00000084475, ENSMUSG00000087982,
Tvp23a, Rmi2, Txndc11, Mpv17l, Pdxdc1, Pkp2, Crkl, Thap7, Gm49785, Slc7a4, Ess2, ENSMUSG00000087556, Comt, Txnrd2, Gp1bb, Yeats2, Parl, ENSMUSG00000088758, Igf2bp2, ENSMUSG00000116847, Mir8095, Eif4a2, Snord2, St6gal1, Gmnc,
Ccdc50, Plaat1, Atp13a4, Lsg1, Gm49755, Cep19, Rnf168, Muc4, Rpl35a, Snx4, Hacd2, ENSMUSG00000116840, Pdia5, Mix23, Slc15a2, Fbxo40, Hgd, Gm36939, Boc, Gtpbp8, ENSMUSG00000116605, Gm15638, ENSMUSG00000118485, Dppa2, Cep97,
Zbtb11, Impg2, Filip1l, Ftdc1, ENSMUSG00000092599, Speer2, Mir99ahg, Gm21816, Gm37063, Gm2349, Gm38477, Ltn1, Usp16, Krtap26-1, Gm49696, Gm37016, Gm21970, Gm16310, Kcne1, 1810053B23Rik, ENSMUSG00000116846, Hlcs, Pigp, Ttc3, Erg,
ENSMUSG00000117289, ENSMUSG00000088269, Cldn20, Gm26622, Gm8376, Synj2, Ezr, ENSMUSG00000116644, Fndc1, 6530411M01Rik, ENSMUSG00000117290, ENSMUSG00000099384, Prkn, Pacrg, Gm6618, C030013G03Rik, Igf2r, ENSMUSG00000089525, ENSMUSG00000117061, Acat3, 4933401D09Rik, Gm5232, ENSMUSG00000084605, Zfp760, Zfp13,
Grep1, Ccnf, Rnps1, D330041H03Rik, Bricd5, Traf7, Snord60, Rab26os, ENSMUSG00000117741, Mettl26, Rab40c, Gm16278, Rab11fip3, 9630028I04Rik, Nudt3, Pxt1, ENSMUSG00000117007, Mtch1, Fgd2, Gm26885, Gm36199, Gm50017, Gm50252, Tff1, Gm50102,
Ndufv3, Gm50455, Gm50107, Gm50225, Sik1, Gm50000, Gm50051, Tapbp, Gm19412, H2-Oa, Brd2, Gm50336, ENSMUSG00000082103, Ppt2, Gm20460, Gm20481, Ly6g6c, Csnk2b, Gpank1, Atp6v1g2, Nfkbil1, Ddx39b, Cdsn, Tubb5, Mir1894,
H2-T24, ENSMUSG00000092366, Or2i1, Pla2g7, 1700071M16Rik, Runx2, Aars2, Polr1c, Crip3, Srf, Mrpl2, Klc4, Ccnd3, Gm15556, Satb1, Mpnd, Lonp1, Cd70, Ddx11, Arhgap28, Gm49949, Dlgap1, Tgif1, Gm41611, Lpin2,
ENSMUSG00000117096, Lclat1, Memo1, ENSMUSG00000092979, Strn, Gm49984, ENSMUSG00000117415, ENSMUSG00000117518, Sos1, Thada, Gm49982, Ppm1b, Six3, Gm28528, ENSMUSG00000071036, Pigf, Gm24648, Calm2, ENSMUSG00000117361, Gm4832, ENSMUSG00000117369, Foxn2, Ston1, Cul2, Mir1893,
Gm28529, Epc1, Mpp7, Gm18763, Gm37148, Fzd8, Gm23350, Gm50033, Abhd3, 4930563E18Rik, Ttc39c, Osbpl1a, Nol4, Mir187, Rmp24, Rprd1a, Ammecr1l, Iws1, Nme5, Brd8, Kif20a, Gfra3, Cdc25c, ENSMUSG00000097755, Reep2,
Hspa9, Gm50399, Pfdn1, Ankhd1, Slc35a4, Apbb3, Gm10544, Pcdhb8, Taf7, Gm26672, Gm29994, Dele1, 1700086O06Rik, Yipf5, Prelid2, Plac8l1, Ppp2r2b, Dpysl3, Mcc, A930012L18Rik, Fem1c, Gm22791, Dmxl1, Gm19466, Cep120,
Redrum, Gm4221, Gramd2b, Phax, Aldh7a1, Lmnb1, Marchf3, Ctxn3, ENSMUSG00000086607, Gm19519, Minar2, Dctn4, Rbm22, Cd74, Csf1r, Nedd4l, Gm15958, Gm9926, Gm50161, Mppe1, ENSMUSG00000088753, Tcf4, Mbd2, Cfap53, ENSMUSG00000098305,
Mir6358, ENSMUSG00000118294, Epg5, Slc14a1, Slc14a2, Setbp1, Gm18978, Gm50195, Naa12, Gm41790, Gm50292, Mir5127, Zfp516, ENSMUSG00000100430, Gm50415, ENSMUSG00000094440, Mrpl21, Ighmbp2, Tesmin, Gm48696, 2010003K11Rik, Rce1, Rbm14, Gm21992, B4gat1,
Gm50388, Gm31166, Fam89b, Ltbp3, ENSMUSG00000098865, Snx15, Atg2a, Ehd1, Gm14963, ENSMUSG00000088680, Slc3a2, Mir6992, Tmem179b, Snora57, 1810009A15Rik, Mir5136, Gm49416, Incenp, ENSMUSG00000118100, Saxo4, Tmem109, Ms4a13, 4930526L06Rik, Tle4, ENSMUSG00000118126
